Structure: posterior pharyngeal sense organ
Species: Drosophila melanogaster
Database: Alliance of Genome Resources curated wild-type expression
Description: Larval sense organ of the intercalary segment that is found on the floor of the larval pharynx (Campos-Ortega and Hartenstein, 1997). Its cuticular elements appear as two small bulges on each side, with minute rods facing the cytoplasm (Jurgens et al., 1986). Each of these two sensilla houses three neurons (Gendre et al., 2004), which follow the hypopharyngeal nerve (Campos-Ortega and Hartenstein, 1997).
Identifier: FBbt:00002665
Synonyms: hpo; hypopharyngeal organ; Organ X; posterior pharyngeal sensilla; PPS; pps
Parent terms: is a pharyngeal sense organ; is a internal compound sense organ; is a embryonic/larval intercalary segment sense organ; is a anterior ectoderm derivative; part of embryonic/larval pharynx

Genes expressed here (13):
- Ir100a (Ionotropic receptor 100a): (third instar larval stage, in situ reporter) PMID:20808886
- out (outsiders): (embryonic stage 14, RNA in situ); (embryonic stage 15, RNA in situ); 2 more
- sens (senseless): (embryonic stage 15, RNA in situ); (embryonic stage 16, RNA in situ); 2 more
- IFT46 (Intraflagellar transport 46): (embryonic stage 14, RNA in situ); (embryonic stage 15, RNA in situ); 2 more
- CG12869 (uncharacterized protein): (embryonic stage 14, RNA in situ); (embryonic stage 15, RNA in situ); 2 more
- Sgsh (N-sulfoglucosamine sulfohydrolase): (embryonic stage 13, RNA in situ); (embryonic stage 16, RNA in situ); 2 more
- Ir25a (Ionotropic receptor 25a): (third instar larval stage, immunohistochemistry) PMID:20808886; (third instar larval stage, in situ reporter) PMID:36452407; 1 more
- CG14968 (uncharacterized protein): (embryonic stage 15, RNA in situ); (embryonic stage 16, RNA in situ); 2 more
- Sap47 (Synapse-associated protein 47kD): (third instar larval stage, immunohistochemistry) PMID:21368063
- Desi (Desiccate): (larval stage, in situ reporter)
- Ir76b (Ionotropic receptor 76b): (third instar larval stage, in situ reporter) PMID:27982028
- janA (janus A): (embryonic stage 13, RNA in situ); (embryonic stage 16, RNA in situ); 2 more
- boly (borrelly): (embryonic stage 15, RNA in situ); (embryonic stage 14, RNA in situ); 2 more
